Disease: vitelliform macular dystrophy
Species: Xenopus tropicalis
Database: Alliance of Genome Resources disease annotations
Description: A macular degeneration that it is characterized by the disruption of cells in a small area near the center of the retina, the macula and may cause progressive vision loss.
Identifier: DOID:0050661
Synonyms: juvenile-onset vitelliform macular dystrophy; vitelliform dystrophy; vitelliform macular dystrophies
Parent terms: is a macular degeneration; is a Hereditary Eye Diseases
Evidence codes: IEA electronic annotation

Associated genes (6):
- best1 (bestrophin 1): implicated via orthology, IEA based on BEST1 (Hsa), Best1 (Mmu)
- htra1 (htra serine peptidase 1): implicated via orthology, IEA based on HTRA1 (Hsa)
- htra4 (htra serine peptidase 4): implicated via orthology, IEA based on HTRA1 (Hsa)
- impg1 (interphotoreceptor matrix proteoglycan 1): implicated via orthology, IEA based on IMPG1 (Hsa)
- impg2 (interphotoreceptor matrix proteoglycan 2): implicated via orthology, IEA based on IMPG2 (Hsa), Impg2 (Mmu)
- prph2l (peripherin 2 like): implicated via orthology, IEA based on PRPH2 (Hsa)
